DSG1
Homo sapiens, Harmonizome dataset Pathway Commons Protein-Protein Interactions

desmoglein 1. This gene encodes a member of the desmoglein protein subfamily. Desmogleins, along with desmocollins, are cadherin-like transmembrane glycoproteins that are major components of the desmosome. Desmosomes are cell-cell junctions that help resist shearing forces and are found in high concentrations in cells subject to mechanical stress. This gene is found in a cluster with other desmoglein family members on chromosome 18. The encoded protein has been identified as a target of auto-antibodies in the autoimmune skin blistering disease pemphigus foliaceus. Disruption of this gene has also been associated with the skin diseases palmoplantar keratoderma and erythroderma. [provided by RefSeq, Feb 2015] (NCBI Entrez Gene Database, 1828)

Link: http://www.ncbi.nlm.nih.gov/gene/1828
Set type: interacting protein
Association: protein-protein associations from low-throughput or high-throughput protein-protein interaction data
Measurement: association by data aggregation

Genes (1151):
A2M, AAK1, AAMP, ABCD3, ACACA, ACADM, ACAT1, ACOT8, ACOX1, ACP2, ACTA2, ACTB, ACTBL2, ACTL6A, ACTN1, ACTN4, ADGRE5, ADNP, AGL, AGO1, AGO2, AGRN, AHCY, AHNAK, AHSA1,
AIFM1, AIMP1, AIMP2, ALB, ALDH16A1, ALDH1B1, ALDH2, ALDH3A2, ALDH9A1, ALDOA, ALDOC, ALYREF, AMPD1, ANAPC1, ANGPT2, ANK2, ANKAR, ANKFY1, ANP32A, ANXA1, ANXA2, ANXA4, ANXA7, AP2A1, AP2B1,
AP2M1, APMAP, APOB, APOBEC3B, APOD, ARF1, ARFGEF2, ARG1, ASAH1, ASPH, ATG16L1, ATG3, ATG4B, ATG7, ATP1A1, ATP1B3, ATP2A2, ATP5F1A, ATP5F1B, ATP5F1C, ATP5MG, ATP5PO, ATP6AP1, ATP6V1G2, AURKA,
AURKB, AZGP1, AZI2, BAG2, BAG4, BAG5, BCAP31, BCKDHA, BCL2L2-PABPN1, BLMH, BMP2K, BOLA2, BPNT1, BRIX1, BSG, BTD, BTN2A1, BUB3, BUD13, C18orf32, C1QBP, CAB39, CAD, CALB1, CALCOCO2,
CALM1, CALML3, CALML5, CALR, CALU, CAMK1D, CAMK2D, CAMK2G, CAMKK2, CANX, CAPRIN1, CAPZB, CARM1, CASP14, CASP3, CAT, CAVIN1, CBR3, CCNT1, CCT2, CCT3, CCT4, CCT5, CCT6A, CCT7,
CCT8, CD109, CD276, CD36, CD44, CDC5L, CDCA4, CDIPT, CDK2, CDK3, CDK4, CDSN, CEP290, CEP76, CFL1, CFTR, CHLSN, CHMP2A, CHTOP, CIRBP, CKAP4, CKB, CKM, CKMT1A, CLIC1,
CLN5, CLPTM1, CLTC, CLTCL1, CLU, CNTNAP2, COL5A1, COL8A1, COLGALT1, COPA, COPB1, COPB2, COPE, COPS5, CORO1C, COXFA4, CPAP, CPLX1, CPNE7, CPSF6, CRISPLD2, CRKL, CRTAP, CSE1L, CSNK2A1,
CSTA, CSTB, CTPS1, CTSA, CTSD, CUL2, CUL3, CUL9, CYP2C8, CYP4Z2P, DAP3, DARS1, DAZAP1, DCD, DDAH1, DDB1, DDOST, DDR1, DDX1, DDX17, DDX20, DDX21, DDX24, DDX3X, DDX41,
DDX5, DGAT2L7P, DHX15, DHX30, DHX36, DHX9, DLAT, DLD, DLST, DNAJA1, DNAJA2, DNAJB1, DNAJC10, DNAJC13, DNASE2, DNM1, DOK1, DOK7, DPF2, DPP7, DPYSL2, DRC4, DSC1, DSC2, DSG4,
DSP, DST, DTD1, DUT, DYNC1H1, DYNC1I2, DYNC1LI1, DYNC1LI2, DYNLL1, EBNA1BP2, ECE1, ECH1, ECPAS, EEA1, EEF1A1, EEF1A2, EEF1B2, EEF1D, EEF1G, EEF2, EFTUD2, EGFR, EIF2AK2, EIF3A, EIF3B,
EIF3C, EIF3D, EIF3E, EIF3F, EIF3G, EIF3H, EIF3I, EIF3L, EIF4A1, EIF4G1, EIF5A, EIF5A2, ELAVL1, EMC1, EMD, ENO1, ENO2, ENO3, EPDR1, EPPK1, EPRS1, ERC2, ERO1A, ESR1, EWSR1,
EXOC1, EXOC4, EXOSC10, EXOSC3, EXOSC9, EYS, EZR, F7, FAM120A, FAM91A1, FAR1, FASN, FAU, FBN1, FBXO2, FBXO22, FER, FH, FKBP10, FKBP9, FLCN, FLG, FLG2, FLII, FLNA,
FLNB, FLNC, FNIP1, FOLR1, FOXK1, FOXK2, FSCN1, FTO, FTSJ3, FUS, FXR2, FYCO1, G3BP1, G3BP2, GAA, GABARAP, GABARAPL1, GABARAPL2, GAK, GALK1, GANAB, GAPDH, GARS1, GART, GBA1,
GCN1, GDI1, GDI2, GEMIN2, GEMIN4, GEMIN5, GFAP, GGH, GH1, GLA, GLMP, GLO1, GM2A, GMPS, GNAI1, GNL3, GNS, GOLGA2, GOLGB1, GPC4, GPC6, GPHN, GPI, GPRC5A, GRB10,
GRWD1, GSK3A, GSK3B, GSN, GSTM1, GSTP1, GTF2I, GTF3C3, GTPBP4, GUCY2F, GUK1, GUSB, GYG1, GYS1, H1-1, H1-10, H1-2, H1-4, H2AC4, H2BC13, H2BC21, H4C6, HACD3, HADHA, HADHB,
HBA2, HCFC1, HDAC1, HDAC6, HEBP1, HERC2, HEXA, HIF1A, HIRIP3, HMGB1, HNRNPA0, HNRNPA1, HNRNPA2B1, HNRNPA3, HNRNPAB, HNRNPC, HNRNPCL1, HNRNPD, HNRNPDL, HNRNPF, HNRNPH1, HNRNPH2, HNRNPH3, HNRNPK, HNRNPL,
HNRNPM, HNRNPR, HNRNPU, HNRNPUL1, HNRNPUL2, HPCAL1, HPRT1, HRNR, HSD17B10, HSD17B4, HSP90AA1, HSP90AA2P, HSP90AB1, HSP90AB2P, HSP90B1, HSPA13, HSPA1B, HSPA1L, HSPA4, HSPA4L, HSPA5, HSPA6, HSPA7, HSPA8, HSPA9,
HSPB1, HSPD1, HSPE1, HSPH1, HTATSF1, HUWE1, HYOU1, IARS1, IDS, IGF2BP1, IGF2BP3, IGF2R, IGHG1, IGHG2, IGHM, IGKV1-5, IKBKE, ILF2, ILF3, IMPDH2, IPO5, IPO7, IQCB1, IQGAP1, IQGAP3,
IQSEC1, IRGQ, IRS4, ITGA11, ITGA3, ITGA5, ITGAV, ITGB1, ITGB4, JUN, JUP, KARS1, KBTBD6, KCNH2, KEAP1, KHDRBS2, KHSRP, KLB, KLHL12, KLK5, KPNA1, KPNB1, KRT1, KRT10, KRT13,
KRT14, KRT15, KRT16, KRT17, KRT18, KRT19, KRT2, KRT24, KRT3, KRT31, KRT33B, KRT35, KRT36, KRT4, KRT5, KRT6A, KRT6B, KRT6C, KRT7, KRT71, KRT73, KRT75, KRT76, KRT77, KRT78,
KRT8, KRT80, KRT82, KRT85, KRT9, KTN1, KYAT3, L1CAM, LAMA5, LAMB2, LAMC1, LAMP1, LAMP2, LANCL1, LARP1, LARP4B, LARS1, LDHA, LDHAL6A, LETM2, LGALS3BP, LGALS7B, LGMN, LIMA1, LIN7A,
LMNA, LNPEP, LOX, LPCAT2, LRRC15, LRRC47, LSM2, LTN1, LUC7L2, LYAR, LYZ, M6PR, MAG, MAN2B1, MAP1A, MAP1B, MAP1LC3B, MAP1S, MAP3K11, MAP7, MAPK14, MAPK7, MAPK8, MAPRE1, MARCKS,
MARK1, MARK2, MARK3, MARK4, MARS1, MATR3, MCCC2, MCM3, MCM5, MDH1, MDH2, MDN1, MELK, MET, MIF, MLEC, MMP2, MOG, MOV10, MPP2, MRE11, MRPL16, MSH6, MSR1, MTHFD1,
MTPN, MTREX, MVP, MYBBP1A, MYCBP, MYH9, MYL6, MYLK2, MYO1C, NACA, NAP1L1, NAP1L4, NAT10, NBR1, NCBP1, NCEH1, NCOA7, NCSTN, NEDD4, NEFM, NEK9, NFKB1, NIF3L1, NIP7, NIPSNAP1,
NIPSNAP2, NMD3, NME1, NME2, NOC3L, NOM1, NOMO1, NONO, NOP2, NPC1, NPEPPS, NPM1, NQO2, NSMAF, NSUN2, NUAK1, NUCLEOLIN, NUDT1, NUDT21, NUDT3, NUMA1, NUP188, NUP210, NUP214, NUP88,
NXF1, OAT, OTUD4, OXCT1, P3H1, P4HA1, P4HB, P4HTM, PABPC1, PABPC4, PABPN1, PACS1, PAFAH1B1, PAICS, PAIP2, PC, PCBD1, PCBP1, PCBP2, PCMT1, PCNA, PCP4, PCP4L1, PCYOX1, PDCD6,
PDHB, PDIA3, PDIA4, PDIA6, PDPK1, PDXK, PEA15, PEBP1, PEF1, PFDN1, PFDN2, PFDN4, PFDN5, PFDN6, PFKP, PFN1, PFN2, PGAM1, PGAM2, PGD, PGK1, PHB1, PHB2, PHGDH, PHLPP1,
PIGK, PIGR, PIGS, PIGT, PIM1, PIP, PKM, PKN1, PKN2, PKP1, PKP2, PKP3, PLA2G15, PLEC, PLOD1, PLOD2, PLOD3, PLRG1, PLS3, PLXNB2, PODXL2, POF1B, POFUT4, POLR1A, POLR1C,
POLR2A, POLR2E, PPIA, PPL, PPP1CC, PPP2CA, PPP2CB, PPP2R1A, PPP2R1B, PPP2R2A, PPP2R2B, PPP3CB, PPP3R1, PPP4C, PPT1, PRDX1, PRDX2, PRDX3, PRDX4, PRDX6, PRKAA1, PRKAA2, PRKAB1, PRKAB2, PRKACA,
PRKAG1, PRKAG2, PRKCA, PRKCD, PRKCI, PRKCSH, PRKDC, PRMT1, PRMT5, PRPF19, PRPF38B, PRPF39, PRPF4, PRPF6, PRPF8, PRPH, PRRC2C, PSAP, PSMA1, PSMA2, PSMA3, PSMA4, PSMA5, PSMA6, PSMA7,
PSMB1, PSMB2, PSMB3, PSMB4, PSMB5, PSMB6, PSMB7, PSMC1, PSMC2, PSMC3, PSMC4, PSMC5, PSMC6, PSMD1, PSMD11, PSMD12, PSMD13, PSMD2, PSMD3, PSMD4, PSPC1, PTBP1, PTK2B, PTPN11, PUF60,
PURA, PWP1, PYGL, QARS, QDPR, QPCT, RAB11FIP5, RAB14, RAB15, RAB1A, RAB33B, RAB35, RAB39A, RAB3C, RAB7A, RACK1, RAD50, RAE1, RAN, RANBP2, RANBP6, RANGAP1, RARS1, RASSF5, RBBP4,
RBBP6, RBBP7, RBM14, RBM28, RBM34, RBM39, RBM4B, RBM7, RBMX, RBMXL1, RBMXL2, RCBTB1, RCC2, RCN2, RDX, RECQL4, RFC1, RFC2, RFC4, RNH1, RO60, RPL10, RPL10A, RPL10L, RPL11,
RPL12, RPL13, RPL13A, RPL14, RPL15, RPL17, RPL18, RPL18A, RPL19, RPL21, RPL22, RPL23, RPL23A, RPL24, RPL26, RPL27, RPL27A, RPL28, RPL3, RPL30, RPL31, RPL34, RPL35A, RPL36, RPL37A,
RPL38, RPL4, RPL5, RPL6, RPL7, RPL7A, RPL8, RPLP0, RPLP1, RPLP2, RPN1, RPN2, RPS10, RPS11, RPS12, RPS13, RPS14, RPS15A, RPS16, RPS17, RPS18, RPS19, RPS2, RPS20, RPS21,
RPS23, RPS24, RPS25, RPS26, RPS27, RPS28, RPS29, RPS3, RPS3A, RPS4X, RPS5, RPS6, RPS6KA1, RPS6KA3, RPS6KA4, RPS6KA6, RPS7, RPS8, RPS9, RPSA, RPTN, RRBP1, RRP1, RSL1D1, RTCB,
RTRAF, RUVBL1, RUVBL2, S100A11, S100A16, S100A7, S100A8, S100A9, SACK1H, SAFB, SAFB2, SAMHD1, SCARB1, SCARB2, SDHA, SDHB, SEC16A, SEC23A, SEC23B, SEC24A, SEC24B, SEC24C, SEL1L, SERBP1, SERPINA1,
SERPINB12, SERPINB13, SERPINB2, SERPINB3, SERPINB4, SERPINH1, SERTAD4, SETD3, SF3A1, SF3B1, SF3B2, SF3B3, SF3B4, SFN, SFPQ, SGPL1, SGSH, SH3BGRL2, SHMT1, SIAE, SIK2, SIK3, SKA1, SKA2, SKA3,
SKP1, SLC16A1, SLC25A13, SLC25A3, SLC25A5, SLC25A6, SLC3A2, SLC5A3, SMARCA4, SMARCB1, SMARCC1, SMARCC2, SMC1A, SMC2, SMC4, SMN2, SNRNP200, SNRNP27, SNRNP40, SNRNP70, SNRPA, SNRPA1, SNRPB, SNRPB2, SNRPC,
SNRPD1, SNRPD2, SNRPD3, SNRPE, SNRPF, SNRPG, SPATA24, SPR, SPTAN1, SPTBN1, SQOR, SQSTM1, SRP14, SRP9, SRPK1, SRRM2, SRRT, SRSF1, SRSF10, SRSF11, SRSF2, SRSF3, SRSF4, SRSF5, SRSF7,
SSB, SSBP1, SSR1, SSR4, STAU1, STBD1, STIP1, STK10, STK3, STK33, STK4, STOM, STRAP, STRBP, STT3A, STT3B, STXBP1, SUB1, SUGP2, SUMF1, SUN2, SUPT16H, SURF4, SVOPL, SYK,
SYN2, SYNCRIP, TAF15, TAGLN2, TANK, TARDBP, TBC1D2B, TBK1, TBKBP1, TCP1, TENM3, TEX10, TF, TFG, TFRC, TGM1, TGM3, THBS1, THOC2, THOC6, TIA1, TIAL1, TIMM50, TMC1, TMED10,
TMED2, TMED9, TMEM160, TMX3, TNIK, TNK1, TNK2, TNPO1, TNRC6B, TOP1, TP53BP1, TPBG, TPI1, TPP1, TPR, TRA2A, TRAP1, TREML2, TRIM21, TRIM28, TRIM45, TSLIG3A, TSPEAR, TSR2, TTBK2,
TTN, TUBA1A, TUBA1B, TUBA1C, TUBA4A, TUBA4B, TUBB, TUBB1, TUBB2A, TUBB3, TUBB4A, TUBB4B, TUBB6, TUBB8, TUBG1, TUFM, TUT4, TWF2, TXN, TXNDC15, U2AF1, U2AF2, U2SURP, UBA5, UBA52,
UBC, UBD, UBE2K, UBE2V1, UBE3B, UCHL1, ULK3, UNC80, UPF1, USP1, USP4, USP53, UTRN, VAMP2, VBP1, VCP, VDAC2, VIM, VPS37C, VRK3, VSIG8, VTN, WBP2, WDR11, WDR45B,
WDR48, WDR5, WDR62, WDR77, XPNPEP3, XPO1, XPOT, XRCC5, XRCC6, XRN2, YAE1, YBEY, YBX1, YBX3, YTHDC2, YWHAB, YWHAE, YWHAG, YWHAQ, YWHAZ, ZC3HAV1, ZCCHC8, ZNF207, ZNF326, ZNF638,
ZNRD2
